# response to caffeine

Organism: Rattus norvegicus
Source: Gene Ontology annotations
Aspect: biological process
Evidence codes: IDA direct assay; IEA electronic annotation; IEP expression pattern; ISO sequence orthology

Any process that results in a change in state or activity of a cell or an organism (in terms of movement, secretion, enzyme production, gene expression, etc.) as a result of a caffeine stimulus. Caffeine is an alkaloid found in numerous plant species, where it acts as a natural pesticide that paralyzes and kills certain insects feeding upon them.

Genes annotated directly (22):
- Adora2a (adenosine A2a receptor): involved in, IDA PMID:16481441
- Bcl2 (BCL2, apoptosis regulator): involved in, IEP PMID:17236787
- Cad (carbamoyl-phosphate synthetase 2, aspartate transcarbamylase, and dihydroorotase): involved in, IEP PMID:6149265
- Dhodh (dihydroorotate dehydrogenase): involved in, IEP PMID:6149265
- Dnmt1 (DNA methyltransferase 1): involved in, IEP PMID:24717552
- Dnmt3b (DNA methyltransferase 3 beta): involved in, IEP PMID:24717552
- Entpd1 (ectonucleoside triphosphate diphosphohydrolase 1): involved in, IEP PMID:12834266
- Fkbp1a (FKBP prolyl isomerase 1A): acts upstream of or within, ISO
- Gnal (G protein subunit alpha L): acts upstream of or within, ISO
- Hdac1 (histone deacetylase 1): involved in, IEP PMID:24717552
- Hdac2 (histone deacetylase 2): involved in, IEP PMID:24717552
- Igf1 (insulin-like growth factor 1): involved in, IEP PMID:22995397
- Il6 (interleukin 6): involved in, IEP PMID:15845578
- Irs1 (insulin receptor substrate 1): involved in, IDA PMID:21940847; IEP PMID:22995397
- Pparg (peroxisome proliferator-activated receptor gamma): involved in, IEP PMID:18486259
- Prkaa1 (protein kinase AMP-activated catalytic subunit alpha 1): involved in, IDA PMID:19608206; IEA
- Prkaa2 (protein kinase AMP-activated catalytic subunit alpha 2): involved in, IDA PMID:19608206; IEA
- Prss1 (serine protease 1): involved in, IDA PMID:2726780
- Ryr1 (ryanodine receptor 1): involved in, IDA PMID:19116207; IEA
- Ryr2 (ryanodine receptor 2): acts upstream of or within, ISO | involved in, IEA; ISO
- Sdc2 (syndecan 2): involved in, IEP PMID:16458123
- Tp53 (tumor protein p53): involved in, IEP PMID:16544096

Further genes annotated to more specific terms (11):
Gstm2, Slc8a1, Selenon, Casq2, Chek1, Tmem38a, Ppargc1a, Gstm7, Trpa1, Cacna1s, Tmem38b

Identifier: GO:0031000
Parent terms: is a response to purine-containing compound; is a response to alkaloid
Child terms with annotated genes: cellular response to caffeine (13)
